Gene set: Transforming growth factor beta type I receptor homodimeric complex
Species: Homo sapiens
Database: Enrichr library Jensen COMPARTMENTS
Set type: proteins located in a subcellular compartment
Resource: http://compartments.jensenlab.org/

Genes (108):
- USP15 (ubiquitin specific peptidase 15)
- SMAD2 (SMAD family member 2)
- TIMP1 (TIMP metallopeptidase inhibitor 1)
- TGFBR2 (transforming growth factor beta receptor 2)
- BGN (biglycan)
- BCL2L11 (BCL2 like 11)
- MAP3K20 (mitogen-activated protein kinase kinase kinase 20)
- JUNB (JunB proto-oncogene, AP-1 transcription factor subunit)
- TGFB1 (transforming growth factor beta 1)
- BMP10 (bone morphogenetic protein 10)
- MAP2K7 (mitogen-activated protein kinase kinase 7)
- PTHLH (parathyroid hormone like hormone)
- SMAD6 (SMAD family member 6)
- SMAD7 (SMAD family member 7)
- AMHR2 (anti-Mullerian hormone receptor type 2)
- SMAD5 (SMAD family member 5)
- SKIL (SKI like proto-oncogene)
- NPNT (nephronectin)
- BMP4 (bone morphogenetic protein 4)
- SERPINE1 (serpin family E member 1)
- ACVR2B (activin A receptor type 2B)
- TRAF6 (TNF receptor associated factor 6)
- CCN2 (cellular communication network factor 2)
- SMURF2 (SMAD specific E3 ubiquitin protein ligase 2)
- SMAD4 (SMAD family member 4)
- TGFBI (transforming growth factor beta induced)
- WNT1 (Wnt family member 1)
- MAPK8 (mitogen-activated protein kinase 8)
- TGFBR1 (transforming growth factor beta receptor 1)
- ACVRL1 (activin A receptor like type 1)
- CDKN1A (cyclin dependent kinase inhibitor 1A)
- JUN (Jun proto-oncogene, AP-1 transcription factor subunit)
- S100A8 (S100 calcium binding protein A8)
- ASPN (asporin)
- SMAD3 (SMAD family member 3)
- GDF11 (growth differentiation factor 11)
- FBN1 (fibrillin 1)
- BMP2 (bone morphogenetic protein 2)
- BAMBI (BMP and activin membrane bound inhibitor)
- HAUS3 (HAUS augmin like complex subunit 3)
- ACVR1 (activin A receptor type 1)
- MMP9 (matrix metallopeptidase 9)
- FKBP1C (FKBP prolyl isomerase family member 1C)
- SNAI1 (snail family transcriptional repressor 1)
- TSC22D1 (TSC22 domain family member 1)
- ACVR1B (activin A receptor type 1B)
- F2RL1 (F2R like trypsin receptor 1)
- SMAD9 (SMAD family member 9)
- ALK (ALK receptor tyrosine kinase)
- SIX1 (SIX homeobox 1)
- CTDNEP1 (CTD nuclear envelope phosphatase 1)
- ABI2 (abl interactor 2)
- ENG (endoglin)
- ZMIZ1 (zinc finger MIZ-type containing 1)
- ALX4 (ALX homeobox 4)
- BHLHE40 (basic helix-loop-helix family member e40)
- MAPK14 (mitogen-activated protein kinase 14)
- ACVR2A (activin A receptor type 2A)
- SAMD7 (sterile alpha motif domain containing 7)
- FOXH1 (forkhead box H1)
- BMP7 (bone morphogenetic protein 7)
- RNF5 (ring finger protein 5)
- PDPN (podoplanin)
- CDH1 (cadherin 1)
- TGFB2 (transforming growth factor beta 2)
- ZEB2 (zinc finger E-box binding homeobox 2)
- FKBP1A (FKBP prolyl isomerase 1A)
- ZNF423 (zinc finger protein 423)
- LYVE1 (lymphatic vessel endothelial hyaluronan receptor 1)
- MMP2 (matrix metallopeptidase 2)
- VEGFC (vascular endothelial growth factor C)
- HRAS (HRas proto-oncogene, GTPase)
- PMEPA1 (prostate transmembrane protein, androgen induced 1)
- WWP1 (WW domain containing E3 ubiquitin protein ligase 1)
- PRRX1 (paired related homeobox 1)
- GATA5 (GATA binding protein 5)
- PPP1CC (protein phosphatase 1 catalytic subunit gamma)
- BMP6 (bone morphogenetic protein 6)
- SMURF1 (SMAD specific E3 ubiquitin protein ligase 1)
- CAV1 (caveolin 1)
- CXCL11 (C-X-C motif chemokine ligand 11)
- CD109 (CD109 molecule)
- VEGFA (vascular endothelial growth factor A)
- ACVR1C (activin A receptor type 1C)
- NOG (noggin)
- RNF111 (ring finger protein 111)
- ITCH (itchy E3 ubiquitin protein ligase)
- BMPR1A (bone morphogenetic protein receptor type 1A)
- ZFYVE16 (zinc finger FYVE-type containing 16)
- EGFR (epidermal growth factor receptor)
- COL1A2 (collagen type I alpha 2 chain)
- BMPR1B (bone morphogenetic protein receptor type 1B)
- TAGLN (transgelin)
- MSTN (myostatin)
- DACT1 (dishevelled binding antagonist of beta catenin 1)
- ZFYVE9 (zinc finger FYVE-type containing 9)
- PLAAT4 (phospholipase A and acyltransferase 4)
- TGFB3 (transforming growth factor beta 3)
- USP4 (ubiquitin specific peptidase 4)
- ID1 (inhibitor of DNA binding 1)
- PAX9 (paired box 9)
- RNF115 (ring finger protein 115)
- MAPK3 (mitogen-activated protein kinase 3)
- B3GAT3 (beta-1,3-glucuronyltransferase 3)
- RUNX2 (RUNX family transcription factor 2)
- LDLRAD4 (low density lipoprotein receptor class A domain containing 4)
- IBSP (integrin binding sialoprotein)
- LHX6 (LIM homeobox 6)
